PMC3435504-msb201237-s2.xls-Supp Table 4b-CEBP CEBPA
Homo sapiens, Enrichr library Rummagene transcription factors

Study: PMC3435504
Set type: gene sets mined from supplementary tables of open-access papers
Resource: https://rummagene.com/

Genes (113):
ABT1 ALG12 ANXA1 ARAP3 ARL4C BACE2 BARD1 BICD1 BMPR1A BPGM BUB1B CCNJL CDC14B CDC14C CENPU CHST11 CLIP2 CLPX CRELD2 CUL4A DAPK3 DDIT3 E2F8 EPS8 ETAA1
ETV5 FKTN FRYL FST GADD45B GNG12 GYS1 HK2 HOXA10 HOXA5 HOXC10 HS2ST1 HSPBAP1 IFIT2 IFNAR2 ILF2 ITGA5 JADE1 JADE2 JMJD6 LAMP2 LIPG LPAR6 LPP MAP2K3
MAP4 MCL1 MEPCE MINDY1 MIPEP MMP2 MRPS14 MYB NDE1 NFIB NNMT NOC3L NOL11 NT5DC2 NUMB NUP98 OAS1 OSMR PALS1 PDSS1 PFN1 PHF21A PLCG1 PLIN3 PLOD2
PPM1J PRMT1 PRMT3 PRR11 PSMC3IP QTRT2 RAB20 RBM42 RCN1 RPL11 RPL14 RPL29 RPN1 RSRP1 RUVBL2 SAXO6 SEC61A1 SLC16A1 SNAI2 SOWAHC SOX2 SOX9 SP1 SRGN SSR1
STAT5A SYNPO TMUB2 TNRC6B TOM1L1 TRIB2 TRIP10 UBE2E1 VEZF1 VGLL4 XKR8 ZFP36L2 ZNF180
